Organism: Xenopus laevis
Source: Alliance of Genome Resources disease annotations
Evidence codes: IEA electronic annotation

Associated genes (2):
- tp63.S (tumor protein p63 S homeolog): implicated via orthology, IEA based on TP63 (Hsa)
- tp63.L (tumor protein p63 L homeolog): implicated via orthology, IEA based on TP63 (Hsa)

Disease: orofacial cleft 8
An orofacial cleft that has material basis in heterozygous mutation in the TP63 gene on chromosome 3q28.
Identifier: DOID:0080401
Parent terms: is a orofacial cleft
